Organism: Drosophila melanogaster
Source: FlyEnrichr library GO Biological Process 2018
Set type: genes annotated to a Gene Ontology biological process

Genes (17):
pygo Vps26 peg dco trbd Prosap Dyrk2 wls lgs por dlp nkd crol gig Cby pan Vps35

Set: regulation of Wnt signaling pathway (GO:0030111)
